Localized scleroderma
Homo sapiens, Enrichr library Rare Diseases GeneRIF Gene Lists

Set type: genes associated with a disease
Resource: https://www.ncbi.nlm.nih.gov/gene/about-generif

Genes (62):
COL2A1, TNC, FLI1, FGG, HMOX1, SH2D1A, IL17A, LMNA, MMP1, HSPA4, RELA, SMAD3, CCL5, TGFB1, LBR, CLIP1, CTSK, CSF3, ITGAV, POMP, CD34, HLA-DRB1, SP3, TOP1, SMAD7,
IL22, EDN1, TENM1, CTNNB1, CCN2, COL1A1, CAV1, HLA-DQA1, LTBP4, COMP, CXCL10, CCL7, COL1A2, CENPO, HLA-DQB1, VEGFA, SKOR1, ZMPSTE24, ZBTB7B, GDF15, WNT3A, FBN2, SERPINB2, MX1, TRPV3,
NAB2, ITGB5, EGR1, TLR4, CDH11, WNT2, CXCL9, SP1, CD36, FCGR2B, MGAT5, FGF7
